# normal protein dephosphorylation during vegetative growth

Organism: Schizosaccharomyces pombe
Source: PomBase single-locus phenotype annotations

A cellular process phenotype observed in the vegetative growth phase of the life cycle in which protein dephosphorylation is normal (i.e. indistinguishable from wild type). Protein dephosphorylation is the removal of a phosphate group from a protein amino acid.

Genes whose perturbation gives this phenotype (2):
- clp1 (Cdc14 family protein phosphatase Clp1): clp1-C286S (amino_acid_mutation, Not assayed or wild type, Western blot assay) PMID:22375062
- ppa2 (serine/threonine protein phosphatase PP2A catalytic subunit Ppa2): ppa2delta (deletion, Western blot assay) PMID:22375062

Identifier: FYPO:0001922
Synonyms: normal protein/peptide dephosphorylation during vegetative growth
Parent terms: is a normal protein modification during vegetative growth
Child terms with annotated genes: normal protein dephosphorylation during mitotic exit (1)
